# tyrosine 3-monooxygenase activity

Organism: Homo sapiens
Source: Gene Ontology annotations
Aspect: molecular function
Evidence codes: EXP inferred from experiment; IBA biological aspect of ancestor; IDA direct assay; IEA electronic annotation

Catalysis of the reaction: L-tyrosine + tetrahydrobiopterin + O2 = 3,4-dihydroxy-L-phenylalanine + 4-alpha-hydroxytetrahydrobiopterin + H2O.

Genes annotated directly (1):
- TH (tyrosine hydroxylase): enables, IDA PMID:11943812; IDA PMID:12631248; EXP PMID:15287903; IDA PMID:16338639; 9 more

Identifier: GO:0004511
Synonyms: tyrosine 3-hydroxylase activity; tyrosine hydroxylase activity
Parent terms: is a oxidoreductase activity, acting on paired donors, with incorporation or reduction of molecular oxygen, reduced pteridine as one donor, and incorporation of one atom of oxygen
